Set: Natural Killer (id:448)
Species: Homo sapiens
Database: Enrichr library HuBMAP ASCT plus B augmented w RNAseq Coexpression
Set type: marker genes of a cell type
Resource: https://hubmapconsortium.github.io/ccf-asct-reporter/

Genes (101):
ACAP1, AOAH, ARHGAP15, ARHGAP9, BIN2, C16orf54, CCL5, CD2, CD226, CD244, CD247, CD28, CD3D, CD3E, CD3G, CD40LG, CD48, CD5, CD6, CD8A, CD8B, CD96, CLEC2D, CRTAM, CST7,
CTSW, CXCR3, DOK2, EOMES, FASLG, FCRL3, FCRL6, GBP5, GIMAP1, GIMAP5, GNLY, GPR171, GPR65, GRAP2, GZMA, GZMB, GZMH, GZMK, GZMM, ICOS, IKZF3, IL12RB1, IL18RAP, IL2RB, ITGAL,
ITK, JAML, KIR3DL2, KLRB1, KLRD1, KLRF1, KLRK1, LAX1, LCK, LY9, MYO1F, NCR3, NKG7, NLRC3, P2RY10, PRF1, PSTPIP1, PTGDR, PTPRC, PYHIN1, S1PR4, SAMD3, SASH3, SCML4, SELL,
SH2D1A, SIRPG, SLA2, SLAMF6, SNX20, TAGAP, TBC1D10C, TBX21, THEMIS, TIGIT, TRAF3IP3, TRAT1, TRBC1, TRBV19, TRBV29-1, TRBV5-1, TRDC, TRGC2, TRGV10, TRGV2, UBASH3A, XCL2, ZAP70, ZBP1, ZNF683,
ZNF831
